GO term: glycerone-phosphate O-acyltransferase activity
Species: Drosophila melanogaster
Database: Gene Ontology annotations
Description: Catalysis of the reaction: acyl-CoA + glycerone phosphate = 1-acylglycerone 3-phosphate + CoA.
Identifier: GO:0016287
Parent terms: is a O-acetyltransferase activity
Aspect: molecular function
Evidence codes: IBA biological aspect of ancestor; IEA electronic annotation; ISS sequence or structural similarity

Genes annotated directly (1):
- Gnpat (Glyceronephosphate O-acyltransferase): enables, IEA; IBA; ISS PMID:22758915
